Organism: Homo sapiens
Source: DSigDB
Evidence: ChEMBL activity

Targets (13):
- ADRA2A (adrenoceptor alpha 2A)
- ADRB1 (adrenoceptor beta 1)
- ADRB2 (adrenoceptor beta 2)
- APEX1 (apurinic/apyrimidinic endodeoxyribonuclease 1): Potency 794.3 nM
- BLM (BLM RecQ like helicase): Potency 3548.1 nM
- DRD1 (dopamine receptor D1): Potency 2238.7 nM; Potency 1995.3 nM
- EHMT2 (euchromatic histone lysine methyltransferase 2): Potency 9466.2 nM; Potency 10000.0 nM; Potency 3981.1 nM
- FEN1 (flap structure-specific endonuclease 1): Potency 2119.2 nM
- KDM4A (lysine demethylase 4A): Potency 7943.3 nM
- MAPT (microtubule associated protein tau): Potency 5623.4 nM; Potency 6309.6 nM; Potency 3981.1 nM; Potency 3162.3 nM
- MBNL1 (muscleblind like splicing regulator 1): Potency 6506.4 nM
- RECQL (RecQ like helicase): Potency 25118.9 nM; Potency 2238.7 nM; Potency 3548.1 nM
- TDP1 (tyrosyl-DNA phosphodiesterase 1): Potency 2238.7 nM

Compound: norepinephrine
